cleavage furrow
Dictyostelium discoideum, Gene Ontology annotations

The cleavage furrow is a plasma membrane invagination at the cell division site. The cleavage furrow begins as a shallow groove and eventually deepens to divide the cytoplasm.

Identifier: GO:0032154
Parent terms: is a plasma membrane region; part of cell division site
Aspect: cellular component
Evidence codes: IBA biological aspect of ancestor; IDA direct assay; IEA electronic annotation

Genes annotated directly (22):
- aurK (Aurora family protein kinase): located in, IDA PMID:18326585; IDA (part of mitotic cleavage furrow formation) PMID:39329697; IEA
- corA (WD-40 repeat-containing protein): is active in, IDA PMID:10098934
- ctxA (actin binding protein): is active in, IDA PMID:11447112; IDA PMID:9927418 | located in, IEA
- ctxB (cortexillin II): is active in, IBA | located in, IDA PMID:11447112; IDA PMID:9927418; IEA
- DDB_G0284337 (hypothetical protein): located in, IDA PMID:26130809
- DDB_G0294557 (hypothetical protein): is active in, IBA | located in, IDA PMID:24807902
- dlpA (dynamin like protein): located in, IDA PMID:18809930; IDA PMID:23679940; IEA
- dlpB (dynamin like protein): located in, IDA PMID:31357517
- dymA (dynamin like protein): is active in, IDA PMID:23679940
- forA (actin binding protein): located in, IDA PMID:26415699
- gapA (IQGAP-related protein): located in, IDA PMID:21085675; IEA
- icpA (inner centromere protein, ARK binding region family protein): located in, IDA PMID:16339076; IEA
- mhcA (myosin II heavy chain): is active in, IDA PMID:19515202; IDA PMID:8552657
- mhkC (Alpha kinase family protein): located in, IEA
- pakA (PAKA subfamily protein kinase): is active in, IDA PMID:10545500
- pten (3-phosphatidylinositol 3-phosphatase): is active in, IDA PMID:19515202
- qkgA-1 (ROCO family protein kinase): located in, IDA PMID:21551065
- qkgA-2 (ROCO family protein kinase): located in, IDA PMID:21551065
- racE (Rho GTPase): part of, IDA PMID:30808751
- rgaA (IQGAP-related protein): is active in, IDA PMID:11447112; IDA PMID:22302991 | located in, IEA
- svkA (STE20 family protein kinase): located in, IDA PMID:18042625; IEA
- talA (hypothetical protein): located in, IDA PMID:22826231

Shown not to apply (1):
- pakA : located in, IDA PMID:12952073
